polyprenol biosynthetic process
Gallus gallus, Gene Ontology annotations

The chemical reactions and pathways resulting in the formation of polyprenols, prenols with more than 4 isoprenoid residues, which may be all-trans, or a mixture of cis and trans.

Identifier: GO:0016094
Synonyms: polyprenol anabolism; polyprenol biosynthesis; polyprenol formation; polyprenol synthesis
Parent terms: is a isoprenoid biosynthetic process; is a polyprenol metabolic process; is a alcohol biosynthetic process
Aspect: biological process
Evidence codes: IBA biological aspect of ancestor

Genes annotated directly (1):
- DHDDS (dehydrodolichyl diphosphate synthase subunit): involved in, IBA
